Organism: Mus musculus
Source: Alliance of Genome Resources disease annotations
Evidence codes: IEA electronic annotation

Associated genes (1):
- Topors (topoisomerase I binding, arginine/serine-rich): implicated via orthology, IEA based on TOPORS (Hsa)

Disease: retinitis pigmentosa 31
A retinitis pigmentosa that has material basis in mutation in the TOPORS gene on chromosome 9p21.
Identifier: DOID:0110391
Synonyms: RP31; TOPORS-related condition; TOPORS-RELATED DISORDERS; TOPORS-related retinopathy
Parent terms: is a retinitis pigmentosa
